Organism: Gallus gallus
Source: Gene Ontology annotations
Aspect: molecular function
Evidence codes: IEA electronic annotation; ISS sequence or structural similarity

Genes annotated directly (3):
- THY1 (Thy-1 cell surface antigen): enables, ISS
- PIGT: enables, IEA
- PIGU: enables, IEA

GO term: GPI anchor binding
Binding to a glycosylphosphatidylinositol anchor. GPI anchors serve to attach membrane proteins to the lipid bilayer of cell membranes.
Identifier: GO:0034235
Synonyms: glycosylphosphatidylinositol binding
Parent terms: is a phospholipid binding; is a glycolipid binding
